Organism: Homo sapiens
Source: singleCellBase
Tissue: Brain

Markers, PMID 32976764 (1):
BCL11B

Cell type: Deep layer cortical, Brain
Papers: Electrophysiological Maturation of Cerebral Organoids Correlates with Dynamic Morphological and Cellular Development
